THYROPROPIC ACID
Homo sapiens, Probes & Drugs

Targets (8):
- PCNA (proliferating cell nuclear antigen): biochemical pActivity 4.77
- RORC (RAR related orphan receptor C): biochemical pActivity 6.5
- HIF1A (hypoxia inducible factor 1 subunit alpha): biochemical pActivity 4.9
- MAPK1 (mitogen-activated protein kinase 1): biochemical pActivity 4.4
- POLB (DNA polymerase beta): biochemical pActivity 4.05
- THRA (thyroid hormone receptor alpha): biochemical pActivity 10.39
- THRB (thyroid hormone receptor beta): biochemical pActivity 10.72
- TGR: biochemical pActivity 4.3
